Organism: Homo sapiens
Source: Harmonizome dataset Pathway Commons Protein-Protein Interactions
Set type: interacting protein
Association: protein-protein associations from low-throughput or high-throughput protein-protein interaction data
Measurement: association by data aggregation

Genes (55):
- PSMD1 (proteasome 26S subunit, non-ATPase 1)
- PSMA7 (proteasome 20S subunit alpha 7)
- PSMD11 (proteasome 26S subunit, non-ATPase 11)
- EGFR (epidermal growth factor receptor)
- AURKAIP1 (aurora kinase A interacting protein 1)
- PSMA1 (proteasome 20S subunit alpha 1)
- PIAS4 (protein inhibitor of activated STAT 4)
- PSMD7 (proteasome 26S subunit, non-ATPase 7)
- PSMB8 (proteasome 20S subunit beta 8)
- PSMC4 (proteasome 26S subunit, ATPase 4)
- PSMD2 (proteasome 26S subunit ubiquitin receptor, non-ATPase 2)
- PSMD3 (proteasome 26S subunit, non-ATPase 3)
- PSMD5 (proteasome 26S subunit, non-ATPase 5)
- PSMD9 (proteasome 26S subunit, non-ATPase 9)
- PSME3 (proteasome activator subunit 3)
- PSMD12 (proteasome 26S subunit, non-ATPase 12)
- OAZ2 (ornithine decarboxylase antizyme 2)
- PSME4 (proteasome activator subunit 4)
- PSMA3 (proteasome 20S subunit alpha 3)
- OAZ3 (ornithine decarboxylase antizyme 3)
- MYC (MYC proto-oncogene, bHLH transcription factor)
- MAX (MYC associated transcriptional regulator X)
- SMAD1 (SMAD family member 1)
- ODC1 (ornithine decarboxylase 1)
- PSMB5 (proteasome 20S subunit beta 5)
- PSMC3 (proteasome 26S subunit, ATPase 3)
- PSMB10 (proteasome 20S subunit beta 10)
- PSMB4 (proteasome 20S subunit beta 4)
- PSMB3 (proteasome 20S subunit beta 3)
- PSMB9 (proteasome 20S subunit beta 9)
- PSMD14 (proteasome 26S subunit, non-ATPase 14)
- PSMF1 (proteasome inhibitor subunit 1)
- PSME2 (proteasome activator subunit 2)
- PSME1 (proteasome activator subunit 1)
- PSMB2 (proteasome 20S subunit beta 2)
- PSMA5 (proteasome 20S subunit alpha 5)
- PSMC2 (proteasome 26S subunit, ATPase 2)
- PSMC5 (proteasome 26S subunit, ATPase 5)
- PSMC1 (proteasome 26S subunit, ATPase 1)
- PSMD10 (proteasome 26S subunit, non-ATPase 10)
- PSMB7 (proteasome 20S subunit beta 7)
- TAF1 (TATA-box binding protein associated factor 1)
- PSMB6 (proteasome 20S subunit beta 6)
- PSMA6 (proteasome 20S subunit alpha 6)
- PSMA2 (proteasome 20S subunit alpha 2)
- ATXN1 (ataxin 1)
- PSMD6 (proteasome 26S subunit, non-ATPase 6)
- PSMD8 (proteasome 26S subunit, non-ATPase 8)
- PSMA4 (proteasome 20S subunit alpha 4)
- PSMC6 (proteasome 26S subunit, ATPase 6)
- PSMB1 (proteasome 20S subunit beta 1)
- PSMA8 (proteasome 20S subunit alpha 8)
- PSMD4 (proteasome 26S subunit ubiquitin receptor, non-ATPase 4)
- PSMD13 (proteasome 26S subunit, non-ATPase 13)
- UBC (ubiquitin C)

Set: OAZ1
ornithine decarboxylase antizyme 1. The protein encoded by this gene belongs to the ornithine decarboxylase antizyme family, which plays a role in cell growth and proliferation by regulating intracellular polyamine levels. Expression of antizymes requires +1 ribosomal frameshifting, which is enhanced by high levels of polyamines. Antizymes in turn bind to and inhibit ornithine decarboxylase (ODC), the key enzyme in polyamine biosynthesis; thus, completing the auto-regulatory circuit. This gene encodes antizyme 1, the first member of the antizyme family, that has broad tissue distribution, and negatively regulates intracellular polyamine levels by binding to and targeting ODC for degradation, as well as inhibiting polyamine uptake. Antizyme 1 mRNA contains two potential in-frame AUGs; and studies in rat suggest that alternative use of the two translation initiation sites results in N-terminally distinct protein isoforms with different subcellular localization. Alternatively spliced transcript variants have also been noted for this gene. [provided by RefSeq, Dec 2014] (NCBI Entrez Gene Database, 4946)
Link: http://www.ncbi.nlm.nih.gov/gene/4946
